# PRKACA (protein kinase cAMP-activated catalytic subunit alpha)

Organism: Homo sapiens
Source: KEA3, PhosphoNetworks.rawKSI library
Content: substrates found on protein microarrays (PhosphoNetworks)

Substrates (192):
POP7, ZCCHC8, ZC3H7A, PCM1, GAS7, ABI2, E2F7, ASPSCR1, ASAP2, SSX2, RBM3, LSR, LOXL1, LIG1, XPO1, NELFE, MAGEB3, ZMYM3, SMARCAD1, PPP1R13L, NASP, SMC3, LARP1, NIPBL, ID2,
TBC1D10B, ZNF281, YWHAH, CSRP3, RBM22, TERF2IP, HLCS, TFAP2E, MYRF, KHDC4, HNRNPK, TIMM8A, ZNF496, NFATC4, ARAP1, SNUPN, ATF7, MAGEB1, R3HDM2, IRF3, KHDRBS2, HCLS1, SLX4, PITX1, HAGH,
NPM1, SPEG, TAF10, BOD1L1, WDR45B, LUZP1, PHAX, TRIM28, UBXN1, RGCC, TAF13, LINC00471, SMARCC2, MISP, PRDX5, RCHY1, CHGB, TCEAL6, RXRG, GPBP1L1, FIP1L1, ACAP2, NCOA4, LAS1L, NMRAL1,
POU6F1, ZSCAN32, EXOSC7, PRDX2, CBL, UTP18, DAXX, ARID3B, TSC22D4, DNAJB2, CDCA7L, ZMYM5, CSDE1, ZNF765, BCOR, NEUROD1, BTBD1, NUP133, CBFA2T3, SUFU, RNF10, ZNF81, FYN, FOXN3, ARID3A,
LMX1B, ID4, PPP1R8, METTL3, ARFGAP2, MIS18BP1, BAD, DDX42, ANKS1A, NCBP2, CASS4, ZCCHC9, GEMIN2, EIF4ENIF1, DDX39A, PAXBP1, U2AF1, CAMKK1, EP400, CRIP2, SOX5, TERF1, ASAP3, MDFI, PYGO2,
EXOSC5, FOXP4, BMI1, XRCC4, ZNF213, URI1, ALDH1A3, LARP4, JADE1, KCNIP4, NRIP2, TTF2, SSX4, NAB2, RBBP5, VHL, NNT, ZHX1, CEP43, CENPS, FBP1, LRRFIP1, GATA3, PRKAR1A, CHAF1B,
ZYX, MED20, RLIM, PQBP1, RUVBL2, TRIM26, TFPT, NFATC3, ZNF280B, CIAO1, MATR3, SCML4, ZNF428, SP100, CSRP1, RGS14, STUB1, ATF6, TRIP10, YWHAE, SAP30BP, DHX29, PSMA8, ZCCHC14, XPA,
ZNF28, P4HB, SAFB2, RBM19, ZFP90, HIRIP3, KCNIP2, CTTN, CCM2, TSPYL3, MDM4, RUNX1T1, KCNIP1, RXRA, CSDC2, TREX1, PRDM10
